cholesterol 24-hydroxylase activity
Macaca mulatta, Gene Ontology annotations

Catalysis of the reaction: cholesterol + H+ + NADPH + O2 = (24S)-24-hydroxycholesterol + H2O + NADP+.

Identifier: GO:0033781
Parent terms: is a oxidoreductase activity, acting on paired donors, with incorporation or reduction of molecular oxygen, reduced flavin or flavoprotein as one donor, and incorporation of one atom of oxygen
Aspect: molecular function
Evidence codes: IBA biological aspect of ancestor; IEA electronic annotation

Genes annotated directly (1):
- CYP46A1 (cytochrome P450 family 46 subfamily A member 1): enables, IEA; IBA
